Organism: Homo sapiens
Source: Enrichr library GO Biological Process 2026
Set type: genes annotated to a Gene Ontology biological process
Resource: http://www.geneontology.org/

Genes (62):
- MBTPS2 (membrane bound transcription factor peptidase, site 2)
- ERN1 (endoplasmic reticulum to nucleus signaling 1)
- DERL3 (derlin 3)
- PIAS2 (protein inhibitor of activated STAT 2)
- AMFR (autocrine motility factor receptor)
- CDK5RAP3 (CDK5 regulatory subunit associated protein 3)
- NFE2L2 (NFE2 like bZIP transcription factor 2)
- RHBDD2 (rhomboid domain containing 2)
- EDEM2 (ER degradation enhancing alpha-mannosidase like protein 2)
- PRKN (parkin RBR E3 ubiquitin protein ligase)
- ATF4 (activating transcription factor 4)
- HSPA5 (heat shock protein family A (Hsp70) member 5)
- HERPUD2 (HERPUD family member 2)
- MBTPS1 (membrane bound transcription factor peptidase, site 1)
- TMBIM6 (transmembrane BAX inhibitor motif containing 6)
- BHLHA15 (basic helix-loop-helix family member a15)
- ATF6 (activating transcription factor 6)
- SIRT1 (sirtuin 1)
- EIF2AK3 (eukaryotic translation initiation factor 2 alpha kinase 3)
- PARP16 (poly(ADP-ribose) polymerase family member 16)
- HSPB8 (heat shock protein family B (small) member 8)
- DERL1 (derlin 1)
- SERP2 (stress associated endoplasmic reticulum protein family member 2)
- TBL2 (transducin beta like 2)
- PARP8 (poly(ADP-ribose) polymerase family member 8)
- BAG3 (BAG cochaperone 3)
- TMTC4 (transmembrane O-mannosyltransferase targeting cadherins 4)
- CREB3L1 (cAMP responsive element binding protein 3 like 1)
- SELENOS (selenoprotein S)
- CTH (cystathionine gamma-lyase)
- TMBIM4 (transmembrane BAX inhibitor motif containing 4)
- ASB11 (ankyrin repeat and SOCS box containing 11)
- OPTN (optineurin)
- CREB3 (cAMP responsive element binding protein 3)
- ATF6B (activating transcription factor 6 beta)
- DERL2 (derlin 2)
- ABCB10 (ATP binding cassette subfamily B member 10)
- DAB2IP (DAB2 interacting protein)
- QRICH1 (glutamine rich 1)
- PACRG (parkin coregulated)
- YOD1 (YOD1 deubiquitinase)
- DDIT3 (DNA damage inducible transcript 3)
- AGR2 (anterior gradient 2, protein disulphide isomerase family member)
- PTPN1 (protein tyrosine phosphatase non-receptor type 1)
- HSPA1A (heat shock protein family A (Hsp70) member 1A)
- PARP6 (poly(ADP-ribose) polymerase family member 6)
- BAX (BCL2 associated X, apoptosis regulator)
- RHBDD1 (rhomboid domain containing 1)
- VCP (valosin containing protein)
- TM7SF3 (transmembrane 7 superfamily member 3)
- XBP1 (X-box binding protein 1)
- HERPUD1 (homocysteine inducible ER protein with ubiquitin like domain 1)
- DAXX (death domain associated protein)
- VAPB (VAMP associated protein B and C)
- RNF7 (ring finger protein 7)
- HSF1 (heat shock transcription factor 1)
- ERMP1 (endoplasmic reticulum metallopeptidase 1)
- EDEM3 (ER degradation enhancing alpha-mannosidase like protein 3)
- WFS1 (wolframin ER transmembrane glycoprotein)
- BAK1 (BCL2 antagonist/killer 1)
- HSPD1 (heat shock protein family D (Hsp60) member 1)
- SERP1 (stress associated endoplasmic reticulum protein 1)

Gene set: Cellular Response to Unfolded Protein (GO:0034620)
